Structure: arc post VR
Species: Caenorhabditis elegans
Database: WormBase anatomy annotations
Description: Embryonic cell of pedigree ABaraaappap, interface between pharynx and hypodermis, form anterior part of the buccal cavity.
Identifier: WBbt:0004566
Synonyms: ABaraaappap
Parent terms: is a posterior arcade cell; is a embryonic cell

Genes expressed here (1):
- pha-4 (Defective pharyngeal development protein 4): WBPaper00057339
